ifngammadependent
Homo sapiens, Harmonizome dataset GeneRIF Biological Term Annotations

Set type: biological term
Association: gene-biological term associations from literature-supported statements describing functions of genes
Measurement: association by literature curation

Genes (13):
- IL21 (interleukin 21)
- GBP1 (guanylate binding protein 1)
- VEGFA (vascular endothelial growth factor A)
- ARNT (aryl hydrocarbon receptor nuclear translocator)
- RPS6 (ribosomal protein S6)
- CD4 (CD4 molecule)
- SOCS1 (suppressor of cytokine signaling 1)
- IRF1 (interferon regulatory factor 1)
- IFNG (interferon gamma)
- CD28 (CD28 molecule)
- RPS6KB2 (ribosomal protein S6 kinase B2)
- STAT1 (signal transducer and activator of transcription 1)
- EGFR (epidermal growth factor receptor)
